# ATP6V0C

Organism: Homo sapiens
Source: Enrichr library BioPlex 2017
Set type: proteins that physically interact with the named protein or belong to its complex
Resource: http://bioplex.hms.harvard.edu/

Genes (11):
- ATP5F1B (ATP synthase F1 subunit beta)
- ATP6AP2 (ATPase H+ transporting accessory protein 2)
- ATP6V0A2 (ATPase H+ transporting V0 subunit a2)
- ATP6V0D1 (ATPase H+ transporting V0 subunit d1)
- ATP6V0D2 (ATPase H+ transporting V0 subunit d2)
- FAM241B (family with sequence similarity 241 member B)
- KIAA2013 (KIAA2013)
- MTUS2 (microtubule associated scaffold protein 2)
- PTPRE (protein tyrosine phosphatase receptor type E)
- VMA12 (vacuolar ATPase assembly factor VMA12)
- VMA21 (vacuolar ATPase assembly factor VMA21)
